Organism: Candida albicans SC5314
Source: Gene Ontology annotations
Aspect: biological process
Evidence codes: IMP mutant phenotype

Genes annotated directly (6):
- NUO2 (Nuo2p): acts upstream of or within, IMP PMID:38592962
- NDH51 (Ndh51p): acts upstream of or within, IMP PMID:38592962
- NUO1 (Nuo1p): acts upstream of or within, IMP PMID:38592962
- QCE1: acts upstream of or within, IMP PMID:38592962
- GOA1 (Goa1p): acts upstream of or within, IMP PMID:38592962
- PET111: acts upstream of or within, IMP PMID:38592962

Further genes annotated to more specific terms (2):
CDC5 FLC2

GO term: regulation of cell size
Any process that modulates the size of a cell.
Identifier: GO:0008361
Synonyms: cell size control
Parent terms: is a regulation of cellular component size
Child terms with annotated genes: cell volume homeostasis (1); positive regulation of cell size (1)
